IP3 receptor isoform 1 (ITPR1)
Therapeutic Target Database, literature-reported target

Gene: ITPR1
Synonyms: Type 1 inositol 1,4,5-trisphosphate receptor; Type 1 InsP3 receptor; InsP3R1; Inositol 1,4,5-trisphosphate receptor type 1; IP3R 1
Class: Ryanodine-inositol triphosphate calcium channel
Function: Involved in the regulation of epithelial secretion of electrolytes and fluid through the interaction with AHCYL1. Plays a role in ER stress-induced apoptosis. Cytoplasmic calcium released from the ER triggers apoptosis by the activation of CaM kinase II, eventually leading to the activation of downstream apoptosis pathways. Intracellular channel that mediates calcium release from the endoplasmic reticulum following stimulation by inositol 1,4,5-trisphosphate.

Drugs by highest clinical status
Investigative: xestospongin C (antagonist); inositol 2,4,5-trisphosphate (activator); decavanadate (antagonist); PIP2 (antagonist)
